Organism: Sus scrofa
Source: Gene Ontology annotations
Aspect: molecular function
Evidence codes: IBA biological aspect of ancestor; IEA electronic annotation

Genes annotated directly (1):
- TCOF1 (treacle ribosome biogenesis factor 1): enables, IBA; IEA

Genes annotated directly: enables, IEA (34):
- XRCC6 (X-ray repair cross complementing 6)
- GRID2 (glutamate ionotropic receptor delta type subunit 2)
- MYLK (myosin light chain kinase)
- KCNQ1 (potassium voltage-gated channel subfamily Q member 1)
- AKAP5 (A-kinase anchoring protein 5)
- CDC37 (cell division cycle 37, HSP90 cochaperone)
- TREM1 (triggering receptor expressed on myeloid cells 1)
- KRT15 (keratin 15)
- MAP2K1 (mitogen-activated protein kinase kinase 1)
- SYK (spleen associated tyrosine kinase)
- ATG4B (autophagy related 4B cysteine peptidase)
- ADCY5 (adenylate cyclase 5)
- KRT8 (keratin 8)
- CACNA1H (calcium voltage-gated channel subunit alpha1 H)
- KRT18 (keratin 18)
- MAP2K2 (mitogen-activated protein kinase kinase 2)
- GJA1 (gap junction protein alpha 1)
- FYN (FYN proto-oncogene, Src family tyrosine kinase)
- TREM2 (triggering receptor expressed on myeloid cells 2)
- CACNA1G (calcium voltage-gated channel subunit alpha1 G)
- KRT5 (keratin 5)
- CAV2 (caveolin 2)
- CIT (citron rho-interacting serine/threonine kinase)
- NLGN3 (neuroligin 3)
- SRC (SRC proto-oncogene, non-receptor tyrosine kinase)
- PLCG2 (phospholipase C gamma 2)
- CHUK (component of inhibitor of nuclear factor kappa B kinase complex)
- ITPR2 (inositol 1,4,5-trisphosphate receptor type 2)
- IL6ST (interleukin 6 cytokine family signal transducer)
- PHF6 (PHD finger protein 6)
- DSP (desmoplakin)
- PSAP (prosaposin)
- KCNH2 (potassium voltage-gated channel subfamily H member 2)
- DLL1 (delta like canonical Notch ligand 1)

GO term: scaffold protein binding
Binding to a scaffold protein. Scaffold proteins are crucial regulators of many key signaling pathways. Although not strictly defined in function, they are known to interact and/or bind with multiple members of a signaling pathway, tethering them into complexes.
Identifier: GO:0097110
Parent terms: is a protein binding
